Curated Gene Ontology annotations of one organism
Evidence codes: EXP inferred from experiment; IPI physical interaction; ISS sequence or structural similarity

ATP hydrolysis activity (molecular function, GO:0016887)
- P27395 (Genome polyprotein): enables, EXP PMID:18201743

protein binding (molecular function, GO:0005515)
- P27395: enables, IPI with UniProtKB:Q9Y6A9 PMID:29593046

ribonucleoside triphosphate phosphatase activity (molecular function, GO:0017111)
- P27395: enables, EXP PMID:18201743

extracellular region (cellular component, GO:0005576)
- P0DOH7 (Structural polyprotein): located in, ISS
- P27395: located in, ISS

host cell cytoplasm (cellular component, GO:0030430)
- P27395: located in, ISS

host cell endoplasmic reticulum membrane (cellular component, GO:0044167)
- P0DOH7: located in, ISS
- P27395: located in, ISS

host cell nucleus (cellular component, GO:0042025)
- P27395: located in, EXP PMID:16699025; located in, ISS

host cell surface (cellular component, GO:0044228)
- P27395: located in, EXP PMID:28053106

virion membrane (cellular component, GO:0055036)
- P0DOH7: located in, ISS
- P27395: located in, ISS

Organism: Japanese encephalitis virus strain SA-14
